Pathway: oxymorphone pharmacodynamics pathway
Species: Homo sapiens
Database: Rat Genome Database Pathway Ontology annotations
Description: The pathway of oxymorphone-target interaction and of the biochemical or physiological responses to drug. It acts on the mu-opioid receptor and to a lesser extent, the delta receptor. Genetic variations can cause differences in the response of the organism to the drug.
Identifier: PW:0002455
Parent terms: is a oxymorphone drug pathway
Evidence codes: EXP inferred from experiment

Genes annotated directly: EXP from SMPDB (30):
ADRA1A ATP1A1 ATP1A2 ATP1A3 ATP1A4 ATP1B1 ATP1B2 ATP1B3 ATP1B4 CACNA1A CACNA2D2 CACNB1 CHRNA4 CHRNB2 DRD1 FXYD2 GRIN1 GRIN2A GRIN3A HTR1A KCND2 KCNIP2 OPRM1 PCSK2 POMC
SCN10A SCN1B SLC6A2 SLC6A3 SLC6A4
